Organism: Gallus gallus
Source: Gene Ontology annotations
Aspect: biological process
Evidence codes: IEA electronic annotation

Genes annotated directly (1):
- GALM (galactose mutarotase): involved in, IEA

Further genes annotated to more specific terms (59):
PFKL, OMA1, LRP5, GLB1L, PKLR, CHST1, GOT1, ALDOC, LOC107051217, PGK2, GALT, SORD, KHK, PMM1, HK3, FBN2, PGAM1, DCXR, MDH2, KCNJ11, GPI, MAN2A2, GALK2, RBP4, KCNQ1,
PFKP, FBP2, H6PD, FBN1, MDH1, G6PC3, GCK, FPGT, A0A8V0WZD0, G6PC, GALK1, BRAT1, MAN2B2, PMM2, FUCA1, MPI, FUCA2, PCK1, MAN2A1, FBP1, GAPDH, PPARGC1A, G6PC2, PCK2, PFKM,
ALDOB, GALE, HK2, CHST15, SLC37A4, MAN2C1, TPI1, ADPGK, GLB1

GO term: hexose metabolic process
The chemical reactions and pathways involving a hexose, any monosaccharide with a chain of six carbon atoms in the molecule.
Identifier: GO:0019318
Synonyms: hexose metabolism
Parent terms: is a monosaccharide metabolic process
Child terms with annotated genes: fructose metabolic process (3); fucose metabolic process (3); glucose metabolic process (40); galactose metabolic process (8); mannose metabolic process (7); hexose biosynthetic process (22); hexose catabolic process (17)
